Organism: Mus musculus
Source: TFLink, small- and large-scale evidence

Targets (6):
Gcg Paxip1 Ccna2 Ep300 Tcf19 Hmox1

Transcription factor: Nupr1 (nuclear protein transcription regulator 1)
